sensory perception of umami taste
Rattus norvegicus, Gene Ontology annotations

The series of events required to receive an umami taste stimulus, convert it to a molecular signal, and recognize and characterize the signal. Umami taste is the savory taste of meats and other foods that are rich in glutamates. This is a neurological process.

Identifier: GO:0050917
Synonyms: umami taste perception
Parent terms: is a sensory perception of taste
Aspect: biological process
Evidence codes: IBA biological aspect of ancestor; IDA direct assay; IEA electronic annotation; ISO sequence orthology

Genes annotated directly (7):
- Rgs21 (regulator of G-protein signaling 21): involved in, IEA; ISO
- Gnat1 (G protein subunit alpha transducin 1): acts upstream of or within, ISO
- Calhm1 (calcium homeostasis modulator 1): involved in, IEA; ISO
- Gnat3 (G protein subunit alpha transducin 3): acts upstream of or within, ISO
- Itpr3 (inositol 1,4,5-trisphosphate receptor, type 3): acts upstream of or within, ISO
- Tas1r3 (taste 1 receptor member 3): involved in, IDA PMID:11917125; IBA; IEA; ISO
- Tas1r1 (taste 1 receptor member 1): involved in, IDA PMID:11917125; IBA; IEA; ISO
